Organism: Homo sapiens
Source: miEAA, NPInter mature

microRNAs (25):
- hsa-miR-138-2-3p
- hsa-miR-376b-3p
- hsa-miR-522-3p
- hsa-miR-26a-2-3p
- hsa-miR-4324
- hsa-miR-143-3p
- hsa-miR-591
- hsa-miR-539-5p
- hsa-miR-26a-1-3p
- hsa-miR-376a-3p
- hsa-miR-141-3p
- hsa-miR-610
- hsa-miR-6088
- hsa-miR-4280
- hsa-miR-200a-3p
- hsa-miR-223-3p
- hsa-miR-1200
- hsa-miR-452-3p
- hsa-miR-545-3p
- hsa-miR-374b-3p
- hsa-miR-541-3p
- hsa-miR-3126-3p
- hsa-miR-4328
- hsa-miR-4770
- hsa-miR-489-3p

microRNA set: PPM1E
